# Audiogenic Seizures MP:0001496

Organism: Mus musculus
Source: Enrichr library MGI Mammalian Phenotype Level 4 2024
Set type: genes associated with a phenotype
Resource: http://www.informatics.jax.org/

Genes (21):
- Adgrv1 (adhesion G protein-coupled receptor V1)
- Thrb (thyroid hormone receptor beta)
- Elfn2 (leucine rich repeat and fibronectin type III, extracellular 2)
- Prrt2 (proline-rich transmembrane protein 2)
- Hnrnph2 (heterogeneous nuclear ribonucleoprotein H2)
- Scamp5 (secretory carrier membrane protein 5)
- Fyn (Fyn proto-oncogene, Src family tyrosine kinase)
- Ube3a (ubiquitin protein ligase E3A)
- Syngap1 (synaptic Ras GTPase activating protein 1 homolog (rat))
- Mbp (myelin basic protein)
- Cntn5 (contactin 5)
- Gng3 (guanine nucleotide binding protein (G protein), gamma 3)
- Gabbr1 (gamma-aminobutyric acid type B receptor subunit 1)
- Tecta (tectorin alpha)
- Pah (phenylalanine hydroxylase)
- Lgi1 (leucine-rich repeat LGI family, member 1)
- Fmr1 (fragile X messenger ribonucleoprotein 1)
- Eef1d (eukaryotic translation elongation factor 1 delta)
- Senp2 (SUMO/sentrin specific peptidase 2)
- Agpat1 (1-acylglycerol-3-phosphate O-acyltransferase 1)
- Tpp1 (tripeptidyl peptidase I)
